# Endopolyploidy on chromosome studies of bone marrow

Organism: Homo sapiens
Source: Human Phenotype Ontology gene annotations

An increase in the number of chromosome sets per cell in bone marrow cells.

Genes with this phenotype in their diseases (2):
- CDAN1 (codanin 1): anemia, congenital dyserythropoietic, type 1a (OMIM:224120)
- SEC23B (SEC23 homolog B, COPII component): congenital dyserythropoietic anemia type 2 (OMIM:224100)

Identifier: HP:0003352
Parent terms: is a Abnormality of chromosome segregation
